Gene set: MP_INCREASED_DN3_THYMOCYTE_NUMBER
Species: Mus musculus
Database: MSigDB 2026.2.Mm, Mammalian Phenotype Ontology
Description: increased number of thymocytes that have the cell surface marker phenotype CD4-negative, CD8-negative, CD44-negative, and CD25-positive and expressing the T cell receptor beta-chain in complex with the pre-T cell receptor alpha chain.
Exact source: MP:0010133

Members (10):
- Cd3e (CD3 antigen, epsilon polypeptide)
- Syk (spleen tyrosine kinase)
- Ptcra (pre T cell antigen receptor alpha)
- Pole3 (polymerase (DNA directed), epsilon 3 (p17 subunit))
- Vav1 (vav guanine nucleotide exchange factor 1)
- Rnf168 (ring finger protein 168)
- Nudcd3 (NudC domain containing 3)
- Ptprc (protein tyrosine phosphatase receptor type C)
- Rag2 (recombination activating gene 2)
- Cdk6 (cyclin dependent kinase 6)
